GO term: cell division
Species: Macaca mulatta
Database: Gene Ontology annotations
Description: The process resulting in division and partitioning of components of a cell to form more cells; may or may not be accompanied by the physical separation of a cell into distinct, individually membrane-bounded daughter cells.
Identifier: GO:0051301
Parent terms: is a cellular process
Child terms with annotated genes: cytokinesis (91); spermatogonial cell division (2); asymmetric cell division (8); stem cell division (9); forebrain ventricular zone progenitor cell division (2); embryonic cleavage (4); spermatocyte division (1); neuroblast division (8)
Aspect: biological process
Evidence codes: IBA biological aspect of ancestor; IEA electronic annotation

Genes annotated directly (2):
- RGS14 (regulator of G protein signaling 14): involved in, IBA; IEA
- SPART (spartin): involved in, IBA; IEA

Genes annotated directly: involved in, IEA (16):
CDC6, DSN1, GNAI1, GNAI2, GNAI3, IST1, KIF14, KLHL22, KNL1, LZTS2, SCARF2, SEPTIN2, SKA1, SKA2, SPAG5, SSNA1

Genes annotated directly: involved in, IBA (4):
CDC27 ANAPC7 CDC23 CDC16

Further genes annotated to more specific terms (113):
NUMBL, CHMP2A, CHMP6, INSC, SEPTIN3, MYH14, MAP9, SHCBP1L, AURKB, SEPTIN14, RHOA, TM9SF1, CHMP7, AKNA, CUL7, IER3IP1, ANXA11, MITD1, PLK1, A0A1D5QK65, KIF20A, CHMP4B, INCENP, DCT, MTMR3,
RACGAP1, DPPA3, ZFP36L2, ARHGEF2, COX14, KIF4A, MYH9, KLHDC8B, TRIM36, CEP55, PADI6, WASHC5, SEPTIN12, ZFYVE26, SEPTIN7, SEPTIN5, TOPAZ1, SNX33, BIRC5, RTKN, ANK3, KIF4B, BBS4, JTB, SPIRE2,
CHMP5, PDCD6IP, CHMP4A, CNTROB, CENPA, RHOB, H9H3J4, ORC4, ROCK2, ING2, DCTN3, PPM1J, YTHDF2, VPS4A, SEPTIN9, SPAST, MTMR4, SNX9, STRA8, SEPTIN10, VPS4B, ROCK1, ZFYVE19, SOX5, DIXDC1,
NUMB, DOCK7, RAB35, IQGAP2, SNX18, SNTB2, LIF, EFHC1, ALKBH4, SEPTIN4, GNL3, CHMP4C, FUT9, A0A5F8A6J7, NUSAP1, TGFB2, SPTBN1, CUL3, TBC1D10B, CHMP1B, MYH10, WWTR1, PLEC, CHMP3, ARF1,
UNC119, CIT, SEPTIN8, LUZP1, RHOC, SPIRE1, IQGAP1, H3-4, ECT2, CHMP2B, ANLN, IQGAP3, TEAD3
